Disease: Kohlschutter-Tonz syndrome
Species: Caenorhabditis elegans
Database: Alliance of Genome Resources disease annotations
Description: A syndrome characterized by severe global developmental delay, early-onset intractable seizures, spasticity, and amelogenesis imperfecta that has material basis in homozygous or compound heterozygous mutation in ROGDI on chromosome 16p13.3.
Identifier: DOID:0111668
Synonyms: amelocerebrohypohidrotic syndrome; epilepsy and yellow teeth; epilepsy-dementia-amelogenesis imperfecta; epilepsy-dementia-amelogenesis imperfecta syndrome; epilepsy, dementia, and amelogenesis imperfecta; Kohlschutter's syndrome
Parent terms: is a autosomal recessive disease; is a dementia; is a epilepsy; is a amelogenesis imperfecta; is a syndrome
Evidence codes: IEA electronic annotation

Associated genes (18):
- avr-14 (Ig-like domain-containing protein;Neurotransmitter-gated ion-channel ligand-binding domain-containing protein): implicated via orthology, IEA based on GluClα (Dme)
- avr-15 (Ig-like domain-containing protein;Neurotransmitter-gated ion-channel transmembrane domain-containing protein): implicated via orthology, IEA based on GluClα (Dme)
- B0285.6 (putative transporter B0285.6): implicated via orthology, IEA based on Indy (Dme)
- eat-4 (Major facilitator superfamily (MFS) profile domain-containing protein;putative vesicular glutamate transporter eat-4): implicated via orthology, IEA based on VGlut1 (Dme)
- glc-1 (Glutamate-gated chloride channel alpha): implicated via orthology, IEA based on GluClα (Dme)
- glc-2 (Glutamate-gated chloride channel subunit beta): implicated via orthology, IEA based on GluClα (Dme)
- glc-3 (Ig-like domain-containing protein): implicated via orthology, IEA based on GluClα (Dme)
- glc-4 (Glutamate-gated ChLoride channel): implicated via orthology, IEA based on GluClα (Dme)
- H14A12.3 (Protein rogdi homolog): implicated via orthology, IEA based on ROGDI (Hsa), Rogdi (Mmu)
- idhg-1 (Isocitrate dehydrogenase): implicated via orthology, IEA based on Idh3g (Dme)
- idhg-2 (Isocitrate dehydrogenase): implicated via orthology, IEA based on Idh3g (Dme)
- nac-1 (Sodium-dependent low-affinity dicarboxylate transporter 1): implicated via orthology, IEA based on Indy (Dme)
- nac-2 (Sodium-dependent high-affinity dicarboxylate transporter 2): implicated via orthology, IEA based on Indy (Dme)
- nac-3 (Sodium-dependent high-affinity dicarboxylate transporter 3): implicated via orthology, IEA based on Indy (Dme)
- nmr-1 (LITAF domain-containing protein): implicated via orthology, IEA based on Nmdar1 (Dme)
- nmr-2 (Ionotropic glutamate receptor C-terminal domain-containing protein;PBPe domain-containing protein): implicated via orthology, IEA based on Nmdar2 (Dme)
- vglu-2 (Major facilitator superfamily (MFS) profile domain-containing protein): implicated via orthology, IEA based on VGlut1 (Dme)
- vglu-3 (putative vesicular glutamate transporter vglu-3): implicated via orthology, IEA based on VGlut1 (Dme)
